Organism: Homo sapiens
Source: Harmonizome dataset TargetScan Predicted Nonconserved microRNA Targets
Set type: microRNA
Association: target gene-microRNA associations predicted using nonconserved miRNA seed sequences
Measurement: association by computational motif search

Genes (959):
ALG10B, MANEA, MISO1, SPTA1, NEK7, F11R, NIT2, CD1D, DUS3L, GLYATL3, TCFL5, DNAI7, RC3H2, ACTR5, TMBIM4, SNAPC1, ESCO2, CPNE8, CLPX, RDH11, CLCA2, CA1, ZNF599, CEPT1, GLB1L3,
NUTM2D, SRSF12, BMP2K, LCORL, EED, PI4K2B, LRP2BP, LGALS12, KCNC2, SPATS2L, VN1R1, NDEL1, DNAH14, CEP44, MAP4K5, PXK, PLCG2, BRWD3, ADAM8, SMPDL3A, ZNF439, IFNA8, EPSTI1, UGGT2, TMPRSS11D,
DEFB125, ZDHHC13, VPS13B, COL24A1, VSX1, LANCL3, RBM28, RADX, ZNF587, POMP, WWP2, RAB6D, PKHD1L1, KRTAP4-3, ANKRD55, CTSB, SMIM12, UTP25, TMPRSS11F, RB1CC1, PROSER2, ZNF700, LILRA3, KLHL31, PREPL,
ZC3H11A, OAS2, MAGEA4, CLIP1, FAM177A1, DOCK2, TMED2, TMEM243, TPRG1, NETO1, RTCA, PPIL3, SMAD5, LEKR1, WDSUB1, DYNC2H1, MINPP1, LTN1, WWOX, WDR20, CNTN5, TMPRSS12, DIP2C, GALNT3, ZNF644,
LAMB4, AMDHD1, PHF20L1, CYP39A1, PM20D2, DYNLT5, SPATA22, ADGRL2, MAFF, NDUFAF4, USH2A, RPS29, LRRC66, COPG2, DPP8, BBS7, CTR9, LMLN, GLUD2, SLC7A6, ZNF418, DUSP22, SEC24B, IFT70B, WDR5,
FAM185A, TRAPPC6B, SYCP1, VPS4B, APCDD1, IFNA2, ZNF160, KIF21A, VKORC1L1, ZNF567, SCML1, ABCC4, PTTG1, MMP27, SUCLA2, GALR1, FKBP7, CDC6, RAD50, CLLU1, AK7, YAP1, STAU2, PABPC4L, ZSCAN25,
KANK2, RGPD5, TXLNGY, AK2, MOB1A, SPAST, KBTBD8, UBR3, HECTD2, FCRLA, DRC11, SLC39A1, GLI3, IFFO1, BCAT1, BHLHE40, RWDD4, ANKIB1, MFN2, SLC25A31, CPNE3, PHGR1, CREBZF, PLEKHS1, NINL,
LAMP2, C11orf58, UACA, C17orf58, FERMT1, SLFN11, DTX3L, RGPD8, COL4A5, PDE3B, WEE2, CENATAC, ACBD7, ZNF326, TRDMT1, ZNF568, SASS6, ZNF586, MAN1A2, RGPD4, LATS2, TSPAN31, MCF2, KDELR2, MAGEB16,
PAX3, SLC27A6, RLN1, REEP3, LPAR4, TYW1B, SAXO6, GPR183, SLC30A7, GAD1, RGPD6, BKGD, RP1, MRPL32, TBCCD1, CFAP184, NDNF, SEPHS2, ADD1, FAM76B, ACHE, ERCC8, BHMT, RGS20, CNTLN,
RABGEF1, MAPK9, UBE2Q2, PAK2, COG6, MAML3, OPN3, TRHDE, STYK1, OTOR, TBL1XR1, TMOD2, LNPEP, BTBD1, ART3, RPL15, SLC17A6, ITGAV, PPP3CC, SNRPF, RUNX1, MARF1, PARP15, FSIP1, PHF14,
WLS, FUT8, PAQR5, SLC7A2, MID1, CASP10, JPH1, NUP43, GBP5, SLC16A9, ZNF254, PTPN21, DISC1, TRMT6, SLC11A2, SLCO2B1, SHOX, DPYD, PABPC5, PROS1, PCGF6, SYNPR, TMEM260, SPRYD7, SOX30,
SLC44A5, PXDN, CC2D1B, MYL1, IFT81, ANKRD36B, MC2R, BMPR1A, SELL, CHP1, HNMT, CNST, PARM1, PLSCR4, G2E3, ABCD2, DSEL, ZNF493, COX16, YBX3, PSG1, SMC3, PDIK1L, SLC36A4, BDH2,
RBM18, LHFPL2, MTFR2, C1orf52, RNF217, NRIP1, FGL2, HHEX, ERI1, NUP54, GLYATL1, DNAJC8, NCSTN, LRRC41, ZNF90, PCDHB16, TMEM120B, EGFL6, LRP12, CAVIN2, CDCA7L, LNX1, CDCA8, EBAG9, SYNJ2BP-COX16,
HS3ST1, ZNF805, FEZ2, AKAP5, DENND1B, NTRK2, P2RY14, ATP5F1B, PEX2, DNAJB4, SOX9, CCL20, PIN4, MCTS1, EPPK1, PIP5K1B, ALMS1, KIDINS220, ATP13A3, DHX29, STX3, PHF6, COL15A1, LRRN1, ZNF91,
DDX60L, NEUROD4, MMS22L, TAF1B, MCC, LRBA, PRPF38B, ITIH5, GEN1, GLRA3, PWWP2A, ZNF235, ZNF117, DSG4, AQP11, ASPH, TTC21B, PLA2G4D, ARHGEF38, ZBTB10, ARL1, SP100, RORB, SERPINE2, C6orf58,
ZNF180, USP38, FBLN2, KIN, ANGPT1, PTN, RBM46, CHSY3, CEP135, PHTF2, NFKBIZ, XPOT, CCDC112, EIF2A, FHL5, TMOD3, STXBP5, ZNF563, MLF1, PCLO, SNX7, DIP2A, RETREG1, ZNF527, IQCB1,
CLDN16, GLI4, MMP28, ANKRD29, RSL24D1, ANKRD34B, VEZT, IDS, HOMER2, DCDC2, TAL1, STK26, CLGN, MIB1, TMEM38B, RAP2C, WASL, DDX18, SHC4, PTPRJ, RBM17, KLHDC7A, TRIM16L, KIF27, RASL10A,
HTR7, SEM1, IMPG2, SLC26A4, ANAPC16, SLC35A5, SNRNP27, GAS8-AS1, CDADC1, CDC5L, CHCHD2, NBN, ZNF619, SNX13, PDE10A, FAM114A2, MSR1, CD80, TRIM23, NDFIP2, TRMT10A, PACRGL, ANP32E, MPZL3, STIM1,
DCAF8L1, SYNPO2, ERGIC1, UFM1, AIRIM, FADS1, TADA2B, IL33, C18orf54, CRIPTO, PXMP4, EHD3, FARP1, NAPEPLD, G3BP2, C14orf39, DSP, NCKAP5, FAM76A, MATCAP2, ACTN2, FAAH2, FOXA1, IQUB, MAP7D3,
DDIAS, PABIR1, GKN2, PSME4, NUP58, C2orf68, EXPH5, OXNAD1, COA6, MOXD1, CYB5B, SPATA31A7, AK3, TRIP11, TRIQK, COPS2, SPTLC1, RAB27A, KIF20B, FANCA, CAMLG, MED23, LRRCC1, RELA, SRI,
FUBP3, SURF6, ZNF138, PCDHB13, SPATA31A6, SPATA31A5, SLC9B1, GPR34, SPATA31A3, PCSK2, ILRUN, MAP4K3, EIF2AK2, SPATA31A1, CERKL, DSCC1, KLHL32, AHR, TMEM65, ZNF708, ERICH3, SIDT1, RNF138, TRIM16, RIC1,
CD209, SP110, SPCS3, DEFB1, ACSM2B, MTF1, MRPS10, HEY1, GAB2, DNTT, MICAL2, TWSG1, CLIC4, CHURC1, PCDHB6, UGT2A3, LIN7C, NUP93, GSTA2, SLFN13, TAS2R20, NEK2, CHRNA7, TRIM13, TUBB2B,
SSR3, CCL16, GPR137C, ZNF592, LOC100132146, STRIP2, ZFP90, PPP2R1B, MLPH, ESR1, MORC3, ING3, SLC15A4, PDE7B, ZNF875, C3orf70, KRTCAP2, LRRK1, KCNK2, PCDHB10, INSR, ELOVL7, LUZP2, DIAPH2, GEMIN5,
SPART, FKBP11, SUMF2, TSNAX, SLC22A3, GNG12, ZNF302, CGN, ZSCAN23, DARS1, DIDO1, BPTF, SPINK13, ZNF407, MGAT4A, ATP7A, KLHDC1, TAF9B, TBC1D32, POLI, KIF11, GREM1, NUP35, LAMA3, TOGARAM1,
ANKDD1A, CSTF2T, SLC38A2, C4orf33, TMEM71, ZNF565, ZNF181, FBN1, TNFAIP3, NHS, RPL31, CPAP, TGDS, STK3, PAM, ST6GALNAC3, TWIST1, ALPK2, DORIP1, KIF1C, CWF19L2, TXNDC5, KLF7, NR1D2, SLCO1B3,
GHSR, PPP6R3, EIF2S1, MAGEB4, PSMB2, QTRT2, POLR3F, TRPS1, HMGA2, STEAP2, DNAJC16, CD55, MICU3, AKIRIN1, CBX1, CTDSPL2, MATN3, ATP5MC3, TGIF1, SLC6A14, ARMCX1, ZWINT, CYYR1, MKX, PBLD,
SAT1, SAR1A, TMEM132E-DT, EVC, RASSF10, NKAP, DAPP1, NCAPH, TBCEL, ZNF716, GPR65, SIGLEC6, ZXDB, PTGDR, TRPV1, TRIM2, PTK2B, FAM241A, SCARF1, ARL5B, APOBEC3G, ZC3H7A, NATD1, GNRHR, KCTD9,
S1PR3, TP53I11, KRT25, PCDH17, GLUD1, SPRR2G, GDA, PPM1G, CSN1S1, EPHA5, IL24, BBX, ZNF512, RERG, SNAP91, PLTP, SLC35F5, SELENOT, CSTA, MORF4L1, CDH10, ADGRL1, SLC19A4P, COX7A2, ZNF776,
RANBP1, ADAM10, CTBS, ZDHHC18, CEACAM8, POLR3K, CNGB3, CMTM8, HAS2, AKAP12, ZNF502, MBTPS2, RBM12B, TOM1L1, RTL3, GID8, SACK1D, PPP1R12A, OLR1, UBE2N, RAMAC, ZFY, FZD6, LPAR5, CHGB,
SLITRK6, EPDR1, CHRM2, ZNF532, CSNK1A1, BICRAL, CDC73, ZFP36L2, COL4A3, CPLX3, TRUB1, BMX, ACSL6, RNF6, MMP20, SERPINB13, PTAR1, HACD4, DLGAP1, ZNF680, TMEM168, KIAA0408, NLN, SBSPON, CCDC120,
RPLP0, VCAN, PTAFR, PLEKHA1, SPRED2, OSBPL8, OAT, LRRC59, DCUN1D4, PHOSPHO2-KLHL23, CNOT7, GNPDA2, GIPC2, SLC16A7, CYP20A1, MPPED2, PPP2R2A, UBXN2B, WSB2, RPGR, SUPT7L, EIF3A, GNAL, NUDT19, NTNG2,
SLC22A2, SAYSD1, RGPD2, UNC5CL, RGPD1, SOCS4, OTUD6B, B3GALNT2, CYTL1, PSG9, PHF12, LIN9, CLEC1A, PSMD11, KLHL23, VWA5A, EGLN3, CDYL, TMED7, CCDC73, DNAH17, COL6A6, SAMTOR, VPS41, ZNRF3,
CD163, MAN2A1, PRRG4, SEMA6D, NUSAP1, MAGEB2, NPHP3, HDAC2, MORC2, PCYOX1, KDM7A, PLPPR4, GOLM2, SMAD6, EDNRB, RELL1, CFHR5, SPDYE3, PHF3, HDX, SPDYE5, NR3C2, ZNF850, ST6GAL2, DNAJB14,
MAP4, DUT, SERP1, S100G, INSYN2A, PSG5, ATG4C, ZNF347, ST20-MTHFS, SMCHD1, APOC2, MTHFS, SLC6A15, SPATA6, SPDYE6, CD5L, NUDCD1, DSTN, AZIN1, TCP10L2, FOXD1, USP13, ZFYVE16, ZNF547, IL6ST,
SLC5A7, PTGER3, MTMR7, C4orf46, MAGEA3, NME1-NME2, MAGEA6, CXADR, POPDC1, MAPK1, ZNFX1, PTP4A2, TES, SAXO2, CEP41, IQCJ, CALB1, NPR3, NME2, PRSS55, UBQLN2, RCAN1, SLC10A2, IRF8, CRHBP,
VEGFD, PLS3, SCN3A, ZNF711, ATP10B, ARMCX5, CCDC82, MAP2K6, TAPT1, CREBL2, CEP162, MAGEC2, UBE3B, GK5, CFI, RHOU, RNF2, AP3S2, JCHAIN, IER3IP1, MAN1A1, MARCHF5, BEND7, ITM2B, TFF2,
MRPL22, GNGT1, TTPAL, TC2N, SSH1, C1S, NPC1, PLXDC1, CHRNA1, COG3, ZC3H12B, RBSN, CDC42, ZFP3, DDX4, RBMXL1, BORCS5, POLDIP2, EBF2, HTR2C, ATPAF1, ZNF461, CLK4, MET, KPNA3,
TAF2, LINC01205, ZNF333, PGC, CGNL1, CES5A, CCNT1, ASF1A, HIBADH, ABRAXAS1, TUT7, HSP90AA1, ARPIN-AP3S2, RNGTT, UBR2, TRIM37, FPGT-TNNI3K, CCNC, SLC47A1, SCRN1, TNNI3K, NDUFAF1, PSG3, SLCO4C1, PTPRE,
TMPPE, AMD1, ATP6V1G1, ASCC3, GPM6A, LAMA2, MAP3K7CL, DLG1, ZNF343

Gene set: hsa-miR-186
Link: http://www.targetscan.org/cgi-bin/targetscan/vert_70/targetscan.cgi?mirg=hsa-miR-186
